# myo-inositol biosynthesis

Organism: Homo sapiens
Source: Biocyc, Enrichment Map gene sets

Genes (3):
IMPA2, ISYNA1, IMPA1

Identifier: PWY-2301
